amyotrophic lateral sclerosis type 6
Drosophila melanogaster, Alliance of Genome Resources disease annotations

An amyotrophic lateral sclerosis that has material basis in mutation in the FUS gene on chromosome 16.

Identifier: DOID:0060198
Synonyms: ALS6; amyotrophic lateral sclerosis 6; amyotrophic lateral sclerosis 6, with or without frontotemporal dementia; autosomal recessive amyotrophic lateral sclerosis 6
Parent terms: is a amyotrophic lateral sclerosis; is a frontotemporal dementia
Evidence codes: IEA electronic annotation

Associated genes (4):
- mask (multiple ankyrin repeats single KH domain): implicated, CEA (mask<10.22>|Df(3R)BSC317) PMID:28806139
- GstO2 (Glutathione S transferase O2): implicated, CEC (P{KK116232}unspecified) PMID:36437507
- CG14718 (uncharacterized protein): implicated via orthology, IEA based on Fus (Mmu)
- caz (cabeza): implicated, CEC (P{UAS-caz.RNAi.U}unspecified) PMID:30578769; CEA (P{caz.FLAG}unspecified) PMID:29625118; CEA (caz<2>) PMID:30209068; 25 more | implicated via orthology, IEA based on FUS (Hsa), Fus (Mmu)
